microRNA: mmu-miR-466m-3p
Species: Mus musculus
Database: DIANA-TarBase v9

Targets supported by HITS-CLIP (3):
Adamtsl3, Dnmbp, Pbk
